# abdominal obesity-metabolic syndrome 4

Organism: Xenopus tropicalis
Source: Alliance of Genome Resources disease annotations
Evidence codes: IEA electronic annotation

An abdominal obesity-metabolic syndrome that is characterized by obesity, hypertension, and early-onset coronary artery disease and that has material basis in heterozygous mutation in the CELA2A gene on chromosome 1p36.

Associated genes (4):
- LOC116412071 (chymotrypsin-like elastase family member 2A): implicated via orthology, IEA based on CELA2A (Hsa)
- cela2a (chymotrypsin like elastase 2A): implicated via orthology, IEA based on CELA2A (Hsa)
- LOC101734343 (chymotrypsin-like elastase family member 2A): implicated via orthology, IEA based on CELA2A (Hsa)
- LOC100498609 (chymotrypsin-like elastase family member 2A): implicated via orthology, IEA based on CELA2A (Hsa)

Identifier: DOID:0080945
Synonyms: AOMS4
Parent terms: is a abdominal obesity-metabolic syndrome
